Pathway: BIOCARTA_COMP_PATHWAY
Species: Rattus norvegicus
Database: MSigDB C2, Enrichment Map gene sets
Note: members projected from human orthologs

Genes (16):
- Cfb (complement factor B)
- C1s (complement C1s)
- Cfd (complement factor D)
- C4a (complement C4A (Rodgers blood group))
- C6 (complement C6)
- C5 (complement C5)
- C2 (complement C2)
- C1r (complement C1r)
- Mbl2 (mannose binding lectin 2)
- C1qb (complement C1q B chain)
- C3 (complement C3)
- Masp2 (MBL associated serine protease 2)
- C1qc (complement C1q C chain)
- C1qa (complement C1q A chain)
- C9 (complement C9)
- C8a (complement C8 alpha chain)
